# histone acetyltransferase activity

Organism: Arabidopsis thaliana
Source: Gene Ontology annotations
Aspect: molecular function
Evidence codes: EXP inferred from experiment; IBA biological aspect of ancestor; IDA direct assay; IEA electronic annotation; IMP mutant phenotype; TAS traceable author statement

Catalysis of the reaction: L-lysyl-[histone] + acetyl-CoA = N6-acetyl-L-lysyl-[histone] + CoA + H+.

Genes annotated directly (16):
- AT1G77540 (Acyl-CoA N-acyltransferases (NAT) superfamily protein): enables, IDA PMID:17128971
- AT3G49400 (Transducin/WD40 repeat-like superfamily protein): enables, IEA
- GTE6 (general transcription factor group E6): enables, IDA PMID:16166385
- HAC1 (histone acetyltransferase of the CBP family 1): enables, IDA PMID:11160878; IDA PMID:17877703; IEA; IBA
- HAC12 (histone acetyltransferase of the CBP family 12): enables, IDA PMID:17877703; IEA; IBA
- HAC4 (histone acetyltransferase of the CBP family 4): enables, IEA; IBA
- HAC5 (histone acetyltransferase of the CBP family 5): enables, IDA PMID:17877703; IEA; IBA
- HAF01 (HAC13 protein (HAC13)): enables, IEA
- HAF2 (histone acetyltransferase of the TAFII250 family 2): enables, IMP PMID:15525647; IEA
- HAG1 (histone acetyltransferase of the GNAT family 1): enables, IDA PMID:11266554; IEA
- HAG2 (histone acetyltransferase of the GNAT family 2): enables, IEA
- HAM1: enables, IDA PMID:17877703; IEA; IBA
- HAM2: enables, IDA PMID:17877703; IEA; IBA
- MBD9 (methyl-CPG-binding domain 9): enables, IDA PMID:19419532; IBA
- NSI (nuclear shuttle interacting): enables, EXP PMID:12837950; IEA
- ROS4 (Acyl-CoA N-acyltransferase with RING/FYVE/PHD-type zinc finger protein): enables, IDA PMID:22700931

Genes annotated directly: enables, IBA (6):
- ATXR6 (TRITHORAX-RELATED PROTEIN 6)
- ATXR5 (TRITHORAX-RELATED PROTEIN 5)
- AT5G16800 (Acyl-CoA N-acyltransferases (NAT) superfamily protein)
- HAC2 (histone acetyltransferase of the CBP family 2)
- MCC1 (MEIOTIC CONTROL OF CROSSOVERS1)
- AT3G52100 (RING/FYVE/PHD-type zinc finger family protein)

Shown not to apply (1):
- HAC2 : enables, TAS PMID:17877703

Further genes annotated to more specific terms (5):
AT1G18335, AT3G24870, GAS41, SRT1, SRT2

Identifier: GO:0004402
Synonyms: histone acetylase activity; histone lysine acetyltransferase activity
Parent terms: is a protein-lysine-acetyltransferase activity; is a histone modifying activity
Child terms with annotated genes: histone H3 acetyltransferase activity (4); histone H4 acetyltransferase activity (6); histone H2A acetyltransferase activity (1)
